Organism: Xenopus laevis
Source: Alliance of Genome Resources disease annotations
Evidence codes: IEA electronic annotation

Associated genes (2):
- mcm5.L (minichromosome maintenance complex component 5 L homeolog): implicated via orthology, IEA based on MCM5 (Hsa)
- mcm5.S (minichromosome maintenance complex component 5 S homeolog): implicated via orthology, IEA based on MCM5 (Hsa)

Disease: Meier-Gorlin syndrome 8
A Meier-Gorlin syndrome that has material basis in compound heterozygous mutation in the MCM5 gene on chromosome 22q12.
Identifier: DOID:0080255
Synonyms: MCM5-RELATED CONDITION; MGORS8
Parent terms: is a autosomal recessive disease; is a Meier-Gorlin syndrome
